Pathway: Isradipine Action Pathway
Species: Rattus norvegicus
Database: PathWhiz, Enrichment Map gene sets
Identifier: PW000393
Note: members projected from human orthologs

Genes (39):
Abcc8, Abcc9, Adrb1, Atp1a1, Atp1a2, Atp1a3, Atp1a4, Atp1b1, Atp1b2, Atp1b3, Atp2a2, Cacna1c, Cacna1g, Cacna1h, Cacna2d2, Cacnb1, Chrm2, Dlg1, Fxyd2, Hcn4, Kcna5, Kcnd3, Kcne1, Kcne2, Kcnh2,
Kcnj11, Kcnj2, Kcnj3, Kcnj4, Kcnj5, Kcnj8, Kcnk1, Kcnq1, Prkaca, Scn5a, Slc8a1, Snta1, Sntb1, Tpm2
